breast carcinoma
Mus musculus, Alliance of Genome Resources disease annotations

A breast cancer that has material basis in abnormally proliferating cells derives from epithelial cells.

Identifier: DOID:3459
Synonyms: breast carcinomas; carcinoma of breast; human mammary carcinoma; human mammary carcinomas; mammary carcinoma
Parent terms: is a breast cancer; is a carcinoma
Child terms with annotated genes: breast lobular carcinoma (9); breast ductal carcinoma (64); breast adenocarcinoma (11); breast metaplastic carcinoma (1); Ehrlich tumor carcinoma (2); female breast carcinoma (1); sporadic breast cancer (5); breast carcinoma in situ (61)
Evidence codes: IEA electronic annotation

Associated genes (89):
- Bin1 (bridging integrator 1): implicated via orthology, IEA based on BIN1 (Hsa)
- Mmp14 (matrix metallopeptidase 14 (membrane-inserted)): marker via orthology, IEA based on MMP14 (Hsa)
- Mre11a (MRE11A homolog A, double strand break repair nuclease): marker via orthology, IEA based on MRE11 (Hsa)
- Cd82 (CD82 antigen): marker via orthology, IEA based on CD82 (Hsa)
- Vegfc (vascular endothelial growth factor C): implicated via orthology, IEA based on VEGFC (Hsa)
- Atm (ataxia telangiectasia mutated): marker via orthology, IEA based on ATM (Hsa)
- Fzd2 (frizzled class receptor 2): marker via orthology, IEA based on FZD2 (Hsa)
- Abcg2 (ATP binding cassette subfamily G member 2 (Junior blood group)): marker via orthology, IEA based on ABCG2 (Hsa)
- Brip1 (BRCA1 interacting protein C-terminal helicase 1): marker via orthology, IEA based on BRIP1 (Hsa)
- Mtus1 (mitochondrial tumor suppressor 1): marker via orthology, IEA based on MTUS1 (Hsa)
- Abcg3 (ATP binding cassette subfamily G member 3): marker via orthology, IEA based on ABCG2 (Hsa)
- Fgf2 (fibroblast growth factor 2): marker via orthology, IEA based on FGF2 (Hsa)
- Acod1 (aconitate decarboxylase 1): marker via orthology, IEA based on ACOD1 (Hsa)
- Prss8 (serine protease 8 (prostasin)): marker via orthology, IEA based on PRSS8 (Hsa)
- Psmb9 (proteasome (prosome, macropain) subunit, beta type 9 (large multifunctional peptidase 2)): marker via orthology, IEA based on Psmb9 (Rno)
- Lzts1 (leucine zipper, putative tumor suppressor 1): marker via orthology, IEA based on LZTS1 (Hsa)
- Stat1 (signal transducer and activator of transcription 1): implicated via orthology, IEA based on STAT1 (Hsa)
- Kdr (kinase insert domain protein receptor): marker via orthology, IEA based on KDR (Hsa)
- Rhoa (ras homolog family member A): implicated via orthology, IEA based on RHOA (Hsa)
- Msh2 (mutS homolog 2): marker via orthology, IEA based on MSH2 (Hsa)
- Egfr (epidermal growth factor receptor): marker via orthology, IEA based on EGFR (Hsa) | implicated via orthology, IEA based on EGFR (Hsa)
- Sox4 (SRY (sex determining region Y)-box 4): marker via orthology, IEA based on SOX4 (Hsa)
- Smad2 (SMAD family member 2): marker via orthology, IEA based on SMAD2 (Hsa)
- Eno2 (enolase 2, gamma neuronal): marker via orthology, IEA based on ENO2 (Hsa)
- Msh6 (mutS homolog 6): marker via orthology, IEA based on MSH6 (Hsa)
- Snw1 (SNW domain containing 1): marker via orthology, IEA based on SNW1 (Hsa)
- Ca9 (carbonic anhydrase 9): marker via orthology, IEA based on CA9 (Hsa)
- Plk3 (polo like kinase 3): marker via orthology, IEA based on PLK3 (Hsa)
- Nqo2 (N-ribosyldihydronicotinamide quinone reductase 2): implicated via orthology, IEA based on NQO2 (Hsa)
- Thrb (thyroid hormone receptor beta): implicated via orthology, IEA based on THRB (Hsa)
- Hdac1 (histone deacetylase 1): marker via orthology, IEA based on HDAC1 (Hsa)
- Brca1 (breast cancer 1, early onset): marker via orthology, IEA based on BRCA1 (Hsa)
- Plcg1 (phospholipase C, gamma 1): marker via orthology, IEA based on PLCG1 (Hsa)
- Timp3 (tissue inhibitor of metalloproteinase 3): implicated via orthology, IEA based on TIMP3 (Hsa) | marker via orthology, IEA based on TIMP3 (Hsa)
- Amacr (alpha-methylacyl-CoA racemase): marker via orthology, IEA based on AMACR (Hsa)
- Fzd1 (frizzled class receptor 1): marker via orthology, IEA based on FZD1 (Hsa)
- Srd5a1 (steroid 5 alpha-reductase 1): marker via orthology, IEA based on SRD5A1 (Hsa)
- Cd59b (CD59b antigen): marker via orthology, IEA based on CD59 (Hsa)
- Cd9 (CD9 antigen): marker via orthology, IEA based on CD9 (Hsa)
- Igf2r (insulin-like growth factor 2 receptor): marker via orthology, IEA based on IGF2R (Hsa)
- Stk11 (serine/threonine kinase 11): marker via orthology, IEA based on STK11 (Hsa)
- Twist1 (twist basic helix-loop-helix transcription factor 1): implicated via orthology, IEA based on TWIST1 (Hsa)
- Nme1 (NME/NM23 nucleoside diphosphate kinase 1): marker via orthology, IEA based on NME1 (Hsa)
- Pole (polymerase (DNA directed), epsilon): implicated via orthology, IEA based on POL2 (Sce)
- Crp (C-reactive protein, pentraxin-related): marker via orthology, IEA based on CRP (Hsa)
- Cxcl12 (C-X-C motif chemokine ligand 12): implicated via orthology, IEA based on CXCL12 (Hsa)
- Mdc1 (mediator of DNA damage checkpoint 1): marker via orthology, IEA based on MDC1 (Hsa)
- Pdgfra (platelet derived growth factor receptor, alpha polypeptide): marker via orthology, IEA based on PDGFRA (Hsa)
- Cd59a (CD59a antigen): marker via orthology, IEA based on CD59 (Hsa)
- Cdc25b (cell division cycle 25B): marker via orthology, IEA based on CDC25B (Hsa)
- Fbxo11 (F-box protein 11): implicated via orthology, IEA based on FBXO11 (Hsa)
- Cbx7 (chromobox 7): marker via orthology, IEA based on CBX7 (Hsa)
- Wnt2 (WNT family member 2): implicated via orthology, IEA based on WNT2 (Hsa)
- Casp3 (caspase 3): marker via orthology, IEA based on CASP3 (Hsa)
- Kmt2d (lysine (K)-specific methyltransferase 2D): marker via orthology, IEA based on KMT2D (Hsa)
- Cdc25a (cell division cycle 25A): marker via orthology, IEA based on CDC25A (Hsa)
- Afdn (afadin, adherens junction formation factor): marker via orthology, IEA based on AFDN (Hsa)
- Dcn (decorin): implicated via orthology, IEA based on DCN (Hsa)
- H2-Eb2 (histocompatibility 2, class II antigen E beta2): implicated via orthology, IEA based on HLA-DRB1 (Hsa)
- Bcl2l10 (Bcl2-like 10): marker via orthology, IEA based on BCL2L10 (Hsa)
- Kdm6b (KDM1 lysine (K)-specific demethylase 6B): marker via orthology, IEA based on KDM6B (Hsa)
- Klk6 (kallikrein related-peptidase 6): marker via orthology, IEA based on KLK6 (Hsa)
- Ncoa1 (nuclear receptor coactivator 1): marker via orthology, IEA based on NCOA1 (Hsa)
- H2-Eb1 (histocompatibility 2, class II antigen E beta): implicated via orthology, IEA based on HLA-DRB1 (Hsa)
- Abce1 (ATP-binding cassette, sub-family E member 1): marker via orthology, IEA based on ABCE1 (Hsa)
- Cyp24a1 (cytochrome P450, family 24, subfamily a, polypeptide 1): marker via orthology, IEA based on CYP24A1 (Hsa)
- Ncoa3 (nuclear receptor coactivator 3): marker via orthology, IEA based on NCOA3 (Hsa)
- Esr1 (estrogen receptor 1 (alpha)): marker via orthology, IEA based on ESR1 (Hsa) | implicated via orthology, IEA based on ESR1 (Hsa)
- Ddr1 (discoidin domain receptor family, member 1): implicated via orthology, IEA based on DDR1 (Hsa)
- Adam28 (a disintegrin and metallopeptidase domain 28): marker via orthology, IEA based on ADAM28 (Hsa)
- Ep300 (E1A binding protein p300): marker via orthology, IEA based on EP300 (Hsa)
- Cadm1 (cell adhesion molecule 1): implicated via orthology, IEA based on CADM1 (Hsa)
- Parl (presenilin associated, rhomboid-like): marker via orthology, IEA based on PARL (Hsa)
- Thoc5 (THO complex 5): implicated via orthology, IEA based on THOC5 (Hsa)
- Cd46 (CD46 antigen, complement regulatory protein): marker via orthology, IEA based on CD46 (Hsa)
- Pdgfrb (platelet derived growth factor receptor, beta polypeptide): marker via orthology, IEA based on PDGFRB (Hsa)
- Fas (Fas cell surface death receptor): marker via orthology, IEA based on FAS (Hsa)
- Atp7b (ATPase, copper transporting, beta polypeptide): marker via orthology, IEA based on ATP7B (Hsa)
- Cav1 (caveolin 1, caveolae protein): implicated via orthology, IEA based on CAV1 (Hsa)
- Ctcf (CCCTC-binding factor): marker via orthology, IEA based on CTCF (Hsa)
- Plk1 (polo like kinase 1): marker via orthology, IEA based on PLK1 (Hsa)
- Bcl2l1 (BCL2-like 1): marker via orthology, IEA based on BCL2L1 (Hsa)
- Cdh13 (cadherin 13): implicated via orthology, IEA based on CDH13 (Hsa)
- Srd5a2 (steroid 5 alpha-reductase 2): marker via orthology, IEA based on SRD5A2 (Hsa)
- Tfrc (transferrin receptor): implicated via orthology, IEA based on TFRC (Hsa)
- Zfhx3 (zinc finger homeobox 3): marker via orthology, IEA based on ZFHX3 (Hsa)
- Apex1 (apurinic/apyrimidinic endonuclease 1): marker via orthology, IEA based on APEX1 (Hsa)
- Cdk4 (cyclin dependent kinase 4): implicated via orthology, IEA based on CDK4 (Hsa)
- Rrm2 (ribonucleotide reductase M2): marker via orthology, IEA based on RRM2 (Hsa)

Further genes annotated to more specific terms (134):
Nefl, Akr1c18, Kit, Ang2, Notch4, Brms1, Ang6, Stat5a, Ncoa4, Timp4, Casp6, Fgd1, Hoxb7, Bcl2, Bsg, Cd40lg, Cdh1, Trp73, Il18, Csnk1e, Tert, Akr1c21, Pten, Mxi1, Erbb2,
Socs1, Anxa1, Runx3, Ang4, Pak2, Ccn6, Flt1, Plk4, Wif1, Akr1cl, Src, Ccnd1, Akr1c12, Cyp1b1, Cd40, Dlg1, Erbb3, Ang5, Ccl5, Timp2, Birc5, Abcb1a, Mlh1, Rictor, Fgfr2,
Fasl, Socs2, Cat, Tff1, Akr1c13, Rad50, Tmbim6, Tnfrsf10b, Erbb4, Ebag9, Areg, Cdkn1a, Mthfr, Clu, Adgrb1, Abcb1b, Ezh2, Ksr1, Akr1c20, Foxc1, Mier3, Akr1c14, Kiss1, Akr1c6, Hoxb13,
Xiap, Ccnd2, Tymp, Hsd17b1, Xrcc1, Il13, Ccnd3, Rb1, H19, Ubr5, Vegfa, Ntrk3, Tnf, Prkca, Ang, Jup, Pcna, Mmp2, Phb1, Anxa2, Ang3, Ptgs2, Ager, Klk10, Cd44,
Fgfr3, Inha, Akr1c19, Prkci, Cdkn2a, Fhit, Bcar1, Rela, Ptges, Hif1a, Crkl, Akt1, Met, Aurka, Ctnnb1, Slco1b2, Fosl1, Brca2, Pgr, Map2k4, St14, Socs3, Cdkn2b, Mmp9, Ccne1,
Trp53, Mmp13, Ptk2, Muc1, Bnip3, Arpc2, Ar, Ctnna1, Top2a
